UDP-N-acetylglucosamine 2-epimerase activity
Homo sapiens, Gene Ontology annotations

Catalysis of the reaction: UDP-N-acetyl-D-glucosamine = UDP-N-acetyl-D-mannosamine.

Identifier: GO:0008761
Parent terms: is a racemase and epimerase activity, acting on carbohydrates and derivatives
Aspect: molecular function
Evidence codes: IBA biological aspect of ancestor; IDA direct assay; IEA electronic annotation; IMP mutant phenotype; TAS traceable author statement

Genes annotated directly (1):
- GNE (glucosamine (UDP-N-acetyl)-2-epimerase/N-acetylmannosamine kinase): enables, IMP PMID:14707127; IDA PMID:26980148; IDA PMID:2808337; TAS; 2 more
